Transcription factor: MTA2 (metastasis associated 1 family member 2)
Species: Homo sapiens
Database: TFLink, small-scale evidence

Targets (3):
- CDH1 (cadherin 1): inferred by curator [TRRUST]; PMID 29087512, 20714342
- FSHR (follicle stimulating hormone receptor): inferred by curator [TRRUST]; PMID 29087512, 23086931
- FZR1 (fizzy and cell division cycle 20 related 1): chromatin immunoprecipitation assay, inferred by curator [ReMap, TRRUST]; PMID 29126285, 29087512, 20714342
